Deficiency Of Pyruvate Kinase
Homo sapiens, Harmonizome dataset DisGeNET Gene-Disease Associations

Link: https://www.disgenet.org/browser/0/1/0/C0340968
Set type: disease
Association: gene-disease associations curated from genetic association studies
Measurement: genetic association by data aggregation from genome-wide association and other genetic association studies

Genes (10):
- HAMP (hepcidin antimicrobial peptide)
- HK1 (hexokinase 1)
- PKLR (pyruvate kinase L/R)
- NTRK1 (neurotrophic receptor tyrosine kinase 1)
- GBA1 (glucosylceramidase beta 1)
- CR1 (complement C3b/C4b receptor 1 (Knops blood group))
- MTHFR (methylenetetrahydrofolate reductase)
- SLC2A1 (solute carrier family 2 member 1)
- LPA (lipoprotein(a))
- G6PD (glucose-6-phosphate dehydrogenase)
